Organism: Homo sapiens
Source: Enrichr library Jensen TISSUES (part 3 of 4)
Set type: genes or proteins expressed in a tissue or cell type
Resource: http://tissues.jensenlab.org/

Genes, continued:
CSNK1A1, NAPG, SSBP2, RIF1, TIMM23B, TYRO3, CRTC3, GBA2, ANGPT2, ZFY, CDIP1, NDUFA7, TM6SF1, FBXL4, SEC24A, PPM1L, RTN1, TBC1D32, TRMT2A, HIF1A, LRP11, C9orf72, POLR2H, DLG4, TESK1,
KIF2A, PPP2R3A, CYB561D1, MTUS1, RBM22, ME2, GSTK1, RAB11FIP1, DHRS13, DBNDD2, TFPT, TMEM115, CSRNP2, ASB14, GALM, TREX1, CWF19L2, ADGRA2, IL18, RCSD1, FERMT3, MED10, SLBP, PLAUR, PCDH11X,
IDI2, BID, RBM3, NCAPG2, ADAMTS9, CAPZA2, GNPTAB, PSD4, METRNL, LRP5, PPM1G, H1-0, GGPS1, RPS6KB1, SLPI, AKAP9, CHCHD3, MAFF, RBM17, CCL8, CCDC9, GPI, ACBD4, MRRF, DIAPH2,
HNRNPL, CHAF1A, PTCD3, IL16, TRMT2B, MARCO, RBM38, IGF1, RC3H1, CWC25, DMAC2, OAZ1, H2BC3, CCNT2, TMPRSS2, SLC15A3, SNX17, PARP2, CNDP2, LDHB, PREPL, XTBD1, OR10G3, TEFM, SPICE1,
ZNF717, OXT, IDI1, ARMCX5, RBBP8, TMCO4, MYOF, NBEA, MYH6, EEPD1, DNAJC10, SHROOM1, ACTR3, GRSF1, MCM9, TBC1D20, ZDHHC1, AMOTL2, IL18R1, SDCBP, NCKAP1L, ANXA9, TMEM63B, TIMP2, VAV3,
RFX2, SUSD5, NDUFC2, FBXO48, ZNF331, ACOT8, MAVS, SCML4, IFFO2, ZNF527, RPL24, RCC2, MTFR1, HRH1, PNMA1, SGF29, SERPINA3, ANKRD11, ADH5, RBM15B, ATF6, PEA15, POC5, AAR2, TNRC18,
NXPE3, SBNO1, ANGPTL2, SETDB1, PARD3, SERBP1, ZC3H14, KDR, MYBBP1A, CST7, DVL1, LGR4, LAMB3, C8orf33, KDM1A, SETD1A, NIPBL, HOXB5, BIRC3, MFGE8, TPI1, NBPF15, ING5, PCMTD1, SIRPB1,
RAB3GAP1, SIN3B, PWP2, TUBE1, BTG1, LRRC8B, A4GALT, TOX4, CDIN1, STT3B, ICAM1, CDKN1C, EDC3, VIPR1, DCLRE1C, DNAJB11, H2AC25, CES1, MAOB, COA3, ZNF410, COPS3, GSK3B, C1orf50, NXT1,
TOMM70, SEPTIN7, PBX3, CNNM3, H1-4, ANAPC7, WDR11, SOWAHC, PPP1R15A, UQCRQ, NMNAT3, USP16, SPRYD7, LAMP1, CIMIP4, PAXX, DCBLD1, TANGO2, MALT1, GNL2, CD40, A2M, RAB25, CTDSP2, TSSK3,
MYDGF, EFR3A, PIGU, MEDAG, WDR47, MVK, LY9, SCAF11, NDUFA8, WWC3, RGS14, TRMT10C, PYROXD1, CYP2D6, IDH1, OMA1, AIMP2, CALR, HBA1, DCPH1, KDSR, ACTG1, SFTPC, SLTM, CIAPIN1,
KLHL42, PIK3R4, IGHMBP2, CAND2, LDHA, TMEM123, DNASE1, CDC40, SLC61A1, RTL6, TIMM21, ST6GALNAC3, ARTN, CSK, CEP85L, FGF17, CARNMT1, LAMA4, COPS7B, CMTM2, MTX1, DNAJC19, MGST3, LRRC69, PALS1,
FNTA, PICK1, MRPS11, ACOT6, BEX3, TXNDC15, ZNF813, KYAT3, CDK12, PENK, FRMD3, MGME1, ACOX3, ZNF426, ADNP2, NUBP1, ASB7, TUSC3, CD47, GPATCH4, PHF5A, MRPS17, SREBF1, TBC1D1, PNN,
TACC2, FBXL5, ARGLU1, C2CD2L, SDF2L1, IFI35, MDFIC, PKD2, SEMA3G, PRPF40B, CDC42BPA, ZNF561, DOCK10, FN3K, CD55, CNNM2, RUBCN, COL12A1, MED6, PCF11, STOX2, ZNF593, AGAP3, SAMD15, ANKRD35,
FADS2, TRO, NCLN, HCST, RAB3IP, MED24, OGFR, MAN2B2, TWIST1, PKNOX1, ABHD5, SLC10A7, EGFLAM, SLC39A9, BTN3A3, REXO4, NAGA, RPS10, SPHK2, NEU1, IFI44L, GLMP, ZNF706, RPE, PRUNE1,
PPAN-P2RY11, LMNB2, INSIG2, CPEB2, OPA1, MRPL2, HYI, PRKAR2A, ZNF79, PABPN1, C19orf47, SULT1A3, POLR2B, GSE1, ZNF570, MAP1A, SCARF1, PCGF3, FAN1, SLC71A1, MKRN1, JAML, DR1, USP48, COX5A,
JAK3, CREB3L2, NEO1, SLC40A1, PCNP, MSRB3, PLCG2, RPS4Y1, ZNF200, ANGPTL8, GPKOW, PURB, SEC23B, TMBIM1, EMC4, DTNB, PRKAA1, MYH11, CCDC152, FAM3C, CCDC25, TAL1, GET3, TMEM164, EXOSC2,
ETF1, COG6, SPMIP4, PNLIP, KLC4, TRIM33, JPT2, SELENOS, CYP4Z1, ZNF594, ZNF263, QKI, PCDH18, EMSY, PHF14, PRKDC, RASGRP2, CCNT1, GAB1, ARFIP1, TMOD4, ZNF22, STARD4, YY1, LRRC37A,
USP15, SGK1, GIT2, EIF3M, IRF6, ST6GAL1, SF3A2, ZFAND5, STAT2, ZNF830, ZFP36, PDCD4, PHKG2, PITPNC1, PGAP3, THADA, MIMS2, PTPRU, DDX6, PCSK5, SP4, ZDHHC12, SF3A1, ANO8, XYLB,
ANO5, KMT2A, FBP1, TRIM5, IFIT5, GTF2H5, GAB3, ZKSCAN1, UBE3A, MRPS21, TM4SF1, HGF, DHX36, IPO8, UQCRC1, SLIT3, PYCR1, ATP5MF, TFAP4, SERGEF, CYP7B1, MOB2, ELF3, LIFR, CTBP2,
OSTF1, RNF24, LIMS1, C1QTNF3, PIGO, CAST, CHEK2, MAN1A2, CMSS1, RRAD, RASAL2, KDM7A, PNPLA7, TXNRD1, DIXDC1, GRAMD2B, THRB, OBI1, FBXO31, NAB2, FAM177A1, NPR1, C22orf46P, FOXJ2, PRR14L,
TIRAP, SSTR1, IRF9, TM2D1, DUSP12, ANP32A, DRD5, SPRYD3, RASL10B, COX7C, FGF7, ZNF592, CMTM6, TMED5, HP, ADO, TNFSF13B, GAN, SPECC1, MED8, CHRD, DDTL, PDE8A, RP2, FKBPL,
CRHBP, NSFL1C, KLHL7, SFXN3, C19orf12, WDHD1, SNAI1, ITM2B, VPS28, C17orf75, ABCC5, KIF15, JMJD1C, UAP1, HDHD2, ANKK1, SDAD1, DGKZ, NDUFA1, ZNF185, BBS7, ATOSB, ZNF140, MFSD1, BRD2,
TACO1, DPYSL3, PES1, EIF5A, RNF103, IGFBP3, ZER1, DGAT2, DNAJB14, GSTP1, AFAP1, MS4A7, SRF, CD163, CERS4, TREML1, PRKCH, PIK3IP1, COX7A2, THAP11, LYSET, SASH1, TPGS1, RPGR, PDSS2,
RICTOR, SENP3, DTX4, UTP6, APRT, MRAP, KCNJ5-AS1, SLAMF9, MRPL55, OXR1, UBE2E3, CLEC1A, H3C11, HSF1, LAT2, DDX51, TNK2, TONSL, CRYBG1, B4GALNT1, PDE1C, UBTD2, ZNF275, GOT1, TSPAN11,
MED21, ALDH5A1, CD3G, ZNF709P, SLC16A3, BLZF1, TMEM141, PSMA7, ADGRL3, H1-2, PER2, TRIO, SERP1, SYBU, SFPQ, CAMK2N1, SPATS2, TIAM1, ORAI1, ZBTB10, SLC29A2, DUSP11, ACSL6, KIF3A, ECSIT,
LGALS3BP, AHNAK2, KLHL9, FTH1, IFFO1, STOML2, MAP1S, HEPH, PFKM, ZNF462, HIF3A, KIAA0930, ATP5F1E, ZNF415, STK4, H4C2, KLHL2, NOL3, BTG3, PRSS8, NUP93, TGIF2, MRPL34, CRYBB2, CYRIB,
SIK3, ZXDA, F2RL2, UQCR10, BRAT1, SLC5A2, UBQLN1, TLE3, NAA80, ZNF655, CYP4F12, PRSS23, WDR53, FMO1, RPL5, SEMA4D, RPS12, RAB11A, CLUH, ZNF551, RPS27L, RTF1, ERG, RPL36A, HJURP,
INTS6, SLC7A5, ARIH2, MRPL11, SLCO2B1, WASHC4, MRPS14, U2SURP, RGS3, CUX1, DELE1, PSMA2, DDX49, PPID, PTH1R, ZNF277, HGSNAT, GIMAP5, NUP62, THRAP3, ERLIN1, KHSRP, FLRT2, TUFT1, DOLK,
KIAA0232, ZNF680, SRP68, MAPK1, GBP5, SINHCAF, BMP2K, PDE11A, THOP1, CAPN15, STX7, OLFML2B, LRRC37A3, WDR91, MAP7, ADAMTS1, SCML1, ZFP41, NEUROD2, HLA-DPA1, SLX4, ETV3, AGA, TMEM138, TNPO2,
CD58, ARHGEF10, RAD52, CDC50A, NXT2, DAPK1, NFATC4, GORASP2, MANEA, TTC32, ENOSF1, NLGN1, DNAJC24, ATG12, AKAP12, PAN3, MSLNL, MRPL57, FCRL1, SLC71A2, TEP1, ZNF25, WDR86, CPLANE1, LASP1,
DENND10, BUD31, LARP1, SNURF, IRX1, TSHZ1, LRRTM2, SART3, FAM171A1, DDX19A, RPS27A, ZNF557, FBXO7, ZCCHC3, UQCC6, CD82, ATM, AK9, SYNC, IL7, XPNPEP3, MAGEH1, TYW3, HGS, EFCAB11,
CDK17, ENTPD3, AURKC, PIGS, GIPC1, ZNF404, ESYT2, MPST, ZNF417, NOPCHAP1, NAGPA, C18orf32, SARS2, SMAD7, PIK3CB, PCBP3, SELE, ABCD3, NRAS, CXCL13, RACK1, CTNNB1, CYP4B1, KLHL4, VAMP8,
APLF, RRAGC, FHIP2A, ENPP1, TIMCC, PDE8B, BICC1, MAD1L1, HES1, NXPE1, POLI, PRR15L, STAG1, FBXO6, PPARGC1B, PIP, TMEM41B, LONRF1, PSMF1, SRRM2, HYAL1, HNRNPU, ACIN1, EML1, UHMK1,
MYOM1, ZNF587, AGPAT4, SFXN5, UBALD2, HMCES, BEND2, CYP1A1, ZNF84, MYOCD, HSPB7, CSNK2A2, VWA5A, BRI3BP, TAF1C, NPL, LIPA, CNN1, TTPA, GAS6, PERP, DDX55, CCDC146, TREX2, PSMA4,
KRABD3, DPP4, EHHADH, ZMYM2, CREBL2, IKZF1, HACL2, PRKACA, CNNM4, KCTD21, FOXRED1, PI4K2B, GRK6, SLC30A1, RNF145, ARHGEF17, GATA2, FXYD3, KAZALD1, IST1, DACT1, EIF3F, DDIT4L, STAT3, AIM2,
ARHGAP45, RAB2B, FGD4, ATE1, PAPOLA, SPAG8, CTSH, CMTM7, ZFYVE1, GPATCH3, TAF15, NEURL1B, TNRC6C, CDV3, PANK4, CLECL1, EXTL3, CEACAM6, LANCL1, NTHL1, RASAL3, CDK14, SLC7A6, CASD1, SERTAD3,
CHMP4B, ATP8B4, TRIB2, NME4, CD109, S1PR3, CEACAM8, E7EQL1, S100A10, WRAP53, SMAP1, RBMX, RUSC1, CCDC136, DOCK1, ZNF28, NCKIPSD, PBX1, MAP4K2, UVRAG, SERINC1, ATP4A, VMA21, ECHDC3, C3,
PTCH1, PGM1, ZBTB18, PRM2, HPS1, PHF2, TECR, SPTBN1, INTS7, IPO9, EIF1AX, RPL34, ZNF222, CYFIP1, SNRPA, ATP1B1, SMARCE1, SHLD2, ALDH4A1, RRP12, BORCS7, PITX3, INPP5B, GALNT13, CASP5,
RPSA2, ADAMTS15, BSG, CUTC, EXOSC1, CDC27, BECN1, H2AC16, TLR4, LILRA3, ZNF496, ZNF649, COPS2, SLC25A25, FOSL2, CALCOCO2, HCAR1, ATP6V0A1, CX3CL1, ZMYND8, GOLGA4, LONRF3, CDC42EP3, PRAP1, NRAP,
TET1, ZCCHC2, TSC22D2, CD46, TAF3, GSTZ1, MARCHF7, RBBP7, NFKBIB, YAP1, DDX27, SMDT1, CSTA, TMEM106C, ANG, QSER1, HAGH, LRBA, POLR1H, ZNF430, LRRC47, ZSCAN31, KHDRBS3, KIAA1328, USP38,
SLC25A10, POLR2C, POLR2I, SDR39U1, TMEM187, PLAAT5, TRIM31, TRIM4, PABPC1L, PRMT2IP, LIPT1, NRIP3, PRICKLE2, RPTOR, SLC37A3, CBFA2T2, ALAS1, ELP4, DDX39A, AIF1, SGCG, SDCCAG8, ITGA9, MYCBP2, NCAPD3,
FBXO22, NIPA2, RNASEK-C17orf49, RASD1, BEST1, ITGB7, WSCD1, PTPN9, DYRK2, STK36, TMEM67, CLP1, ZBTB46, GPBP1, CIPC, QNG1, HLA-DQA1, MTARC2, MAGEE1, SULT1C4, MRPS5, SRSF5, RPL19, CILK1, SETD4,
ERCC3, WAC, TP53INP1, PCBP4, COQ10A, GPD1, PFDN1, PP2D1, ASAP1, PIN1, FTO, CRAT, POLR3A, PROS1, HIBADH, TMEM237, POU2F2, KPNA3, CAAP1, AFAP1L2, HINT2, SPAG7, THSD7B, SNRNP200, SEPTIN6,
WDR20, ATP8B1, CXADR, ZCCHC8, ISLR, PSRC1, TRANK1, IARS2, OAT, LCE1D, COLEC12, UBIAD1, REEP6, NOP9, CD300LB, CCDC122, CNOT7, GDI2, ADGRG2, CD2, SMAD1, GLB1, OPTN, MEOX2, CALHM5,
SFMBT1, DGCR6, GPR137B, PHKG1, GBP4, NDUFB11, SHOX, PEF1, TPBG, TPCN1, SPG7, ENO2, IL17RA, RTL5, AXL, POFUT4, TSPYL4, TSPAN3, FAP, ACKR4, TSTD1, SPRTN, DUOX1, KIF21A, C5orf34,
PLA2G2A, LILRB4, NARF, PNISR, KAZN, ZBTB1, TBC1D8B, DESI1, FAM76B, SNRPE, MUC13, HOXA3, PAK1IP1, IFT57, EMP1, AMZ2, USP35, SWAP70, STAC3, TGIF1, HMOX2, TSEN2, LMO3, ISLR2, KIAA1586,
PJA2, FNDC3B, SNAI2, CLOCK, TGM2, CLK4, RNASEH1, HLA-DMA, CDYL2, AP3M2, MBD1, TRAK2, PDE5A, DOP1B, WHAMM, DHAS1, C6orf89, TRAT1, CROT, PRKACG, PPP1R1B, UBE2Q1, TYSND1, PTP4A3, CYBRD1,
GALNT10, ATG16L2, IFT43, LOXL1, HSD17B11, ZNF875, PSMD5, POLE4, HAT1, USP9X, PLA2G6, PPP1R14A, SMTN, SELENON, FBXW4, HDAC9, WDR83, TRERF1, NECAP1, MMP2, HLA-DOA, EML4, DHRS9, SAAL1, CYTH3,
PAIP1, ULBP2, PRKAB2, DUSP10, SCAP, NXN, CRACDL, FAM91A1, HPGD, AOAH, KCNB1, ATF5, SARS1, ZNF280C, IL33, TMEM14C, ZNF879, KLHL6, ZIC3, GSTA4, MRPL14, TIMM8A, DENR, QDPR, BHLHE40,
PER3, GPR108, SEC61A2, RABAC1, LAMA3, OSBPL2, TPD52L1, ADAMTS10, NRBF2, PRSS1, HSBP1L1, TRIT1, MRTFB, ITPKC, PRDX1, TNFRSF11B, ADH1A, BTN2A2, ATP5MG, ZNRF3, MRPL21, GPR141, MAD2L1BP, PTPRE, MED23,
URB1, PSKH1, DLL4, DCP2, GARNL3, VGLL3, KIF1C, IARS1, VKORC1L1, INMT, SEC24C, ABCA7, TOR3A, SYNPO2, GZF1, STRADB, FTSJ3, RASSF5, PEX1, ACTR1B, PNPLA4, KPNA2, ZNF778, ACAP2, TMEM248,
TXNDC9, GTF2F2, H4C1, NOX4, IDE, DDX54, UFC1, CCDC97, PSAP, RNMT, WDR36, EXT1, SAFB, PDCD7, HADHA, DNAJC8, RPL35A, TTC21B, KLHL21, HMGN2, MAGEF1, MAN2A2, PMPCA, LRP2BP, SLC30A9,
DALRD3, VPS26C, L1CAM, N4BP1, SKAP1, REEP2, DRC12, NPM3, CMAHP, NDUFB7, COP1, SLC31A1, CPSF6, NFE2L2, PPIA, COXFA4L2, FBXW8, TMEM65, VPS16, RBP1, TRAPPC1, VPS26A, THNSL1, MMGT1, TMEM186,
PEX11A, DRC5, SMAP2, MRAS, FAM13A, RALBP1, FUBP1, RLIM, SIMC1, KALRN, DYNLL1, NOL7, RAB15, SMIM7, FOSL1, SLC41A3, SLC35H1, SORT1, SMAD5, MAF1, ZFPL1, KPNB1, ALDH3A2, CCDC89, FCGRT,
TXNDC17, VCPKMT, CHMP6, ADD3, ZKSCAN5, QPRT, FADS3, NKRF, STS, DENND4A, SMYD3, SSR4, MAZ, PLIN1, ARF1, TRIP6, ADAR, HLA-E, RPL7L1, TPTE2, VLDLR, ACSBG1, POLR3B, SMOC2, RP9,
NAA10, FUS, PIKFYVE, CTDSPL2, CENPC, PHACTR1, FKBP15, TNNC2, USP19, TSPAN9, AAGAB, REEP4, DUT, MAPDA, MRPS26, SELENOO, SNX4, MDM2, FOXC1, MYSM1, GLCE, SIGMAR1, ATF2, EBAG9, TUBB2B,
ULK3, OLFML3, CEP170, TM9SF2, ZMIZ2, FKBP4, ZNF577, CSRP1, PELO, GCDH, CLTCL1, DTX3L, BCAT2, ZNF117, RAB24, MEF2D, KDM2B, RNF2, GMFB, SLC17A4, EVI2B, TSTD2, OR1E1, DNAAF10, RLF,
H3C3, PICALM, POLRMT, CDH6, VAMP3, RCN3, SEPTIN2, ID3, FLACC1, MKRN2, TPRKB, GTF2F1, SLC12A6, TADA2B, TAOK1, ZNF76, ZNF780A, BMP1, ADGRA3, CDC5L, AP1M2, DEXI, CFAP263, GLUD2, LMTK2,
FMR1, MIS18A, RIDA, TBC1D23, CDC42EP4, LRWD1, CBX7, ANKRD9, PPM1K, WDR45B, LSP1, WDR77, SCN4B, QTRT2, DRAM2, YPEL4, IFI27, ITPKA, CDK2AP1, DIPK1A, FYB1, GALNT15, CASQ1, LAMA2, NRTN,
GUCY1A1, CEBPG, DERA, CCL11, TMEM94, GET1, ARHGAP32, PARM1, CHMP2A, CEP135, PREP, NT5C2, PTPN11, FAM120A, IL2RG, MCUB, MUL1, TMEM268, FH, UBE2D3, LYSMD2, CPXM2, MYH2, MTMR12, SCN9A,
RBFOX2, CASQ2, GNAI2, PFKFB3, FMO5, ATP6V0A2, DUSP7, TTLL4, TMEM117, SIVA1, EZR, CENPL, CNRIP1, PFN1, EBNA1BP2, ADD1, EPM2A, CTTNBP2, DCLK1, PSMD6, DIMT1, NT5C3B, TEAD2, MORC3, ZNF584,
PPP1R14D, CTSS, SKP1, KIF13B, AHSA1, GHITM, TLE2, AGPAT5, CXCL3, IRF8, CNPPD1, PDIA5, SLC35B2, NR4A1, CPNE3, GABARAP, UBE4B, MTMR14, MAP2K7, PHF20L1, KRTAP2-2, BAP1, ATP5PD, POMT1, TTC33,
TAF5L, FFAR4, CRTAP, PPP1R16A, TIMP4, TXNDC11, SRSF4, FDPS, GADD45B, ITCH, COMMD6, TAOK3, ASB13, TRIM21, SRP72, PLXNA1, DIP2C, TUBA1A, APOBEC3C, RANBP10, CNST, PLK2, GINM1, FLII, PXN,
RNF25, DUSP23, PTPRH, KBTBD8, CASP1, ZNF7, RANBP9, IFT80, PPM1M, ADGRE3, KIRREL1, KLF8, UBE2D2, TMEM168, NUP37, AKT3, PIWIL4, SEMA6B, TPD52, NOVA1, CTNNBL1, KCNE4, PLCL2, PACS1, GEMIN4,
PIK3CG, SYNGAP1, TCIRG1, NAF1, RPL31, SLC16A10, KANK2, TRIP12, ZNF641, FNIP2, CA2, AFG1L, INO80E, DOLPP1, ZNF674, PTGIS, HBA2, RUNDC1, WDR31, VARS1, MCRIP2, EXOC2, PGGT1B, LCP2, MIGA1,
UPP1, PRPSAP2, R3HCC1L, NDUFA5, ABITRAM, PFKFB1, TCEAL4, TRAFD1, APOL6, SLC1A7, KDM6A, FCGR3B, SAMD9, PDE7B, REL, HEXB, CPSF1, TCTN3, ZFP42, KARS1, WDR46, LGMN, SCRN2, SIL1, TBX18,
ZC3H10, DCUN1D2, ANXA11, CTRC, ZNF675, ART4, TMPO, PLAGL1, MITD1, PTGES, SAP30, SIRT1, EIF2D, SPDYE1, IFT70A, ZNF124, YWHAZ, SP140L, GSTM4, MTERF3, DDRGK1, CHD7, ATP6V0E2, AGO2, REEP3,
ZNF510, CSF1R, UST, AARS2, PRR12, TFCP2L1, ATF6B, ARFRP1, FZD10, PTDSS1, NOL10, RASSF1, VPS13B, ATP6V1E1, KIF21B, ARAP2, CLMP, CKLF, DUOXA1, OPA3, HLA-DQB1, AKR1C3, USP42, ZBTB7A, ZNF383,
S100A9, ZNF267, REXO2, JOSD2, UBL4A, METTL16, AIMP1, GTF2E1, EPHA3, PSMA5, ITIH5, KCNE3, MYO7B, WDR73, VASN, ARRDC2, LMNA, BCDIN3D, PSMC1, NSMAF, RECK, HINT3, CD36, CD177, KPNA6,
TRPV2, ARMC2, PXMP4, SMIM11, NEK4, ANKMY2, MRPL46, DHX8, RBM8A, RNF40, DYNC2H1, CD302, SRCAP, CELF1, COL18A1, TSPAN1, PUS7, ZWINT, ZSCAN29, COL6A2, MMADHC, TLL1, NOL6, RNF167, ZNF451,
KRT40, LNX2, TMEM140, JAZF1, DDHD1, PIGG, CFAP20, AIFM1, LRRC18, CEP97, MVP, TUBGCP3, SMOX, RAB21, ING3, JMJD6, SLC22A3, Q8NAT4, PRMT2, CLMN, IRAK4, SPARCL1, KNSTRN, SLC36A4, NIFK,
DHRS1, FAM90A1, ACSS1, DRAP1, HNRNPLL, ZNF627, RBM47, KIF2C, SRR, KLF2, DCP1B, UTP3, ZDHHC18, PRP4K, KLHL13, RSL24D1, ULK4, CEP44, CCT6A, BNC2, CP, PRR11, FBXO9, PPIL1, TAPT1,
ZMPSTE24, HOXB8, SFI1, ZNF595, AS3MT, VAPB, CARMIL1, ASH2L, RPAIN, SLC30A7, HOXB7, ACVRL1, GNPDA2, SELENOH, ELK4, MAGOHB, PTPN13, NPAT, CNN3, TP53I11, SYNDIG1, PTPRB, ARID1B, GNAI1, ZNF526,
CHMP4A, ZNF764, SEC24B, CYBA, TSPAN13, CLEC12A, ATP8B2, MAPKAP1, MTURN, FGR, FSAF1, EPC1, TOM1L1, WDR5B, DIRC3, H2AC20, COX5B, CLIP4, ID2, ZNF322, SNHG32, AMN1, TMEM139, OR6F1, ATG101,
USP31, DDX31, TMEM68, KCNMA1, NAXD, SMG8, SLC66A1LP, SLC25A4, ZNF70, LGALSL, PDZD8, FKTN, ZNF746, H2BC10, VEGFD, DGKD, HMGN1, MMS22L, YWHAQ, NUDT15, WDR7, WDR24, TACC1, TRNAU1AP, GYG1,
KCNA5, ZNF142, BCL9, AP3B2, MLYCD, PSTPIP2, RSKR, TLCD3A, ZNF454, PGRMC1, FNIP1, SNAP23, PBXIP1, ARMC10, ZNF132, ARHGEF11, CTSB, WIZ, TMEM220, TXNL4A, LDHD, KGD4, BTBD7, DGCR8, RNFT1,
SPCS3, CST3, USP54, NUDT4, KDELR1, DCLRE1B, DYM, MRPL43, PCDHB15, PIGB, ZSCAN18, EP300, ITGA8, PARP1, NR2C2AP, HPGDS, ZNF721, BCLAF3, ACO2, NSUN6, NAA38, SULF1, RFC5, XIRP1, PRDX6,
NDUFB10, UROS, GGCX, MIIP, ZNF143, SPMIP2, POPDC1, SYNJ2BP, SYTL4, NSMCE4A, PTRH2, JCAD, TOMM40L, CFAP126, HCLS1, ANOS1, METTL3, LEF1, MAPK10, KLK2, GPC6, MRPS7, CASP10, SOCS5, COMP,
ANKRD53, NOP16, CCNG2, RFC3, E2F6, SPTSSA, RNASEH2B, KRABD2, OAS1, SPIRE1, PHC1, TENT5A, RXRB, PNCK, AC026703, FERRY3, TBCB, ESS2, SZT2, KDM5B, MKI67, POLD3, GRK4, FBH1, STXBP6,
NUCB1, DRC4, ZNF790, FGFR2, TMEM42, DNM1, FAM168B, THRA, RPL27A, SLC25A20, TOR1AIP2, GBGT1, CYRIA, COPB1, MYH13, BCL2L12, ANKRD1, CIRSR, PSPC1, SLC49A3, MTERF1, ILF2, PCDH19, FRMD6, MYADM,
HARS2, CCN4, PLA2G4A, COL6A5, YIPF4, PIK3C3, MX1, S100A6, ITLN2, ZNF749, CYP2S1, USP11, CRACR2B, PDE10A, PIAS4, CLSTN3, TRPM4, SERTAD4, GADD45GIP1, NDUFA3, MS4A14, ERI2, AKAP6, ZNF282, MYO1C,
RUNDC3B, ZBTB43, PODXL, DYNC2I1, MOGS, ENTPD7, HSD17B12, GALT, GIMAP7, PLXDC2, CRLF1, B3GNT6, OTUD7B, DLG1, SPNS2, SRP9, GPR160, ERMARD, DBP, SLC37A2, GMNN, ARHGAP31, CNEP1R1, AURKA, RALGPS2,
P4HB, GOLGB1, KATNBL1, ITGA7, UCHL3, HIKESHI, KIN, IGSF21, HSPH1, TOB2, CCL5, LRP5L, TNFRSF11A, EIF3B, LPXN, NDUFAF7, BMP2, PTK2B, SCLT1, NACC1, ARL1, BRAF, GABRE, RPL12, SCAI,
PECR, MICU1, GBP1, SETMAR, GALK2, POLR1B, EDARADD, DDX42, BMPR1A, PLEKHB2, PRRT2, CDK18, MBNL1, UBE2V2, SLC25A41, TBX15, CD86, PPIL4, UCHL5, SLC2A13, RAB4A, PDK4, STUB1, SMG5, DRC8,
NFKBID, TFPI, GEN1, TMEM236, STX8, PRELP, ART5, PDGFA, IGSF6, MBNL2, SMAD6, INTS11, PELI2, CEP43, PDIA4, ADAM28, ARFGEF2, TRAPPC13, RAB5IF, ADORA1, FBXO38, SREK1IP1, FIS1, HNRNPA3, SCO1,
H3BPU6, CACUL1, RNF170, PTER, PGM3, NUDT2, FBN1, ELP6, HAUS5, HOXC8, WASHC5, SMNDC1, TIPIN, LAP3, FAT4, SWT1, SAMD9L, TMEM135, KATNAL1, SLC25A44, PRCP, BRD1, CHMP1A, TMEM263, ZNF257,
SMC2, MEAF6, RANBP3, UNC45A, KLHL22, MRPL53, ATP2C1, ACP5, CDK16, ZNF217, KTN1, HEATR5B, IFI27L1, HS2ST1, BTBD1, SCARB2, WBP11, EYA4, CSTF1, DAZ2, STN1, FGFR1, IGF1R, EEF1D, WBP1,
PLA2R1, PPP1R27, JAK2, LAS1L, MYC, CHML, AGFG2, RPL3, MTMR1, ATAT1, MAT2A, GIGYF2, SRA1, CCDC180, CPOX, SELPLG, NFX1, HSPBP1, ZNF471, SH3GL1, ATP6AP1, TEX264, GNAI3, PLOD3, SSR3,
G6PC3, CXCL14, MPV17L, TAP1, MPDU1, SLIRP, INTS9, FAIM2, RAB11B, ACER2, RNF123, VAC14, ARID4B, DCAKD, ZC3H7B, ZNF844, NDUFB5, LDB2, SKIC8, MRPL48, SAMD8, IGFN1, DIPK2A, EFHC1, STARD13,
EEF1AKMT3, TIAL1, MXD4, PKN3, SLC25A15, ALKBH6, NHLRC3, TLK1, SYNE2, TBCCD1, ANO3, ABHD15, MRPL44, EPC2, METTL18, MUC5B, CPA4, ELN, OLFM1, RILPL2, KCNS3, LDAF1, NPHP1, SOX5, CD19,
HOXA5, THOC1, NUDT5, PTPRK, PRDX4, TCF20, TBL2, TBCE, RTRAF, TASP1, HLA-DQA2, ZFHX3, RAB1A, MX2, ZNF781, ZNF704, PREB, SPDL1, NHSL2, SNTA1, RBM25, METAP1D, SIGLEC9, RAB42, GSDMB,
UBC, PIP4K2C, CADM3, OR2A4, RPS8, PCYT1A, PHRF1, RUFY1, SOCS6, POLR1G, PDK3, ARHGEF10L, MBL2, DPY19L3, C17orf58, SNX30, ZMYND15, ACP3, PROSER1, UBXN7, RTEL1-TNFRSF6B, ADPRS, MAOA, SCARA3, LARS1,
KCTD5, EBF2, PHF7, PAQR7, RFESD, RERG, ZC3H3, TSC22D3, RNF10, CD79B, MIOS, GCN1, MBOAT1, IPO13, IKBKE-AS1, TAX1BP3, CFAP44, TLR6, MRPL42, DENND6A, HEY1, ZNF384, RNF31, SCMH1, ALKBH7,
KIF20B, PRKG2, GGA3, ZNF667, KIAA1143, SAP130, RBM43, ERAP2, DCUN1D1, SLC75A1, HECTD4, C19orf33, INTS5, PCSK7, SLC9A3, CDKL1, ING2, PIP5K1A, BLOC1S6, DYSF, TBCA, NOTCH1, TMEM98, H6PD, UBE2Z,
ADAM12, PGM5, CD4, ATF3, PLS3, DMGDH, FANCF, TLR10, CALM3, EDA, PML, SHANK1, MIB1, ENOX2, MYL12B, MAML1, DCUN1D4, SLC12A4, SPAG5, RREB1, RPA3, ITGAV, FRRS1, WDR90, ZNF276,
C11ORF48, SEC24D, TAB2, C1orf56, PSMD13, STRAP, MAP2K4, GBX1, KCNC3, CBR1, TTC17, NEU3, TGFBRAP1, PLA2G12A, CHPF2, OLFM2, CLCN3, VAPA, ZNF710, SLC60A1, RANGRF, DCLRE1A, SPATC1L, ADPRHL1, LCE3D,
MRPL58, C1QC, FHOD3, MMP7, CCDC82, KLHL12, HMGCL, TSPYL1, PRDM8, STX18, APLP2, TNS1, GPR132, SPIN1, IFT27, CDHR5, VSIG2, PCYOX1L, CCDC28B, MSRA, SLX4IP, PDE2A, USP39, BRWD3, ZNF586,
SCRN3, PDPR, UBE2I, PAPSS2, UBB, FOXN2, TMEM205, PLXNB3, ESAM, H2AC4, TRPT1, ZNF662, DNAJC11, TESK2, EIF3D, MYLK, UBN1, PLEKHO1, LIN52, DSP, DENND2C, DNTTIP1, SPOCK2, CBY1, ACADSB,
ZC3H18, MYO1F, FIG4, ERLIN2, UBR1, TTC5, SEC22C, PSME3IP1, FYTTD1, ZNF525, HLA-DMB, UBALD1, ECH1, SSH3, GINS3, TMEM127, CCDC68, CASTOR3P, FRMD5, CENATAC, CUL9, CALD1, CDCA4, SLC44A2, PTGER4,
RAPGEF3, CHSY3, NMB, KIF7, GPN3, MYO9B, PPFIBP2, FUT6, RHAG, PRRC2C, CPT1B, ZNF605, CGAS, CCDC137, NTF4, MAP3K12, PIGM, TAF2, ZBED11, CYC1, IFI6, SCARA5, PARP3, ATF7, GBA1,
DAPK3, GAS7, FCER2, ALG8, PIGA, ARL6IP5, SEMA3D, QTMAN, SPIDR, ARHGEF39, ARPC1A, FNDC3A, USPL1, ARPC2, ABCF2, TMEM14EP, HSPA4, HAS3, ENKD1, FADD, SPRYD4, ERBB4, RHOQ, RSPH4A, NME1,
TMEM100, MSR1, THAP5, CBX6, EXOC1, HMGB2, CACYBP, METAP1, TPM1, FILIP1, ZNF780B, DTD1, CCN3, CCDC8, KHDRBS1, GLA, TCAP, DDX5, COPS9, TBX3, NIF3L1, HPSE, TACR1, NAGK, SDHAF3,
MPC2, NOTCH3, PTBP3, RAB35, DNAJA1, PTCD2, EMC6, GPR137, PGRMC2, SEC23A, ZNF177, SLC7A6OS, EXOC7, DMAP1, SLAMF8, CD93, SHROOM4, ABCD2, CDK5, G6PD, CENPH, TFDP1, LRP3, LZTR1, RPL22L1,
UTP25, ZDBF2, AFG3L2, HDHD3, CPXM1, SEPHS1, PIGV, SLC25A24, HMCN1, MRPS28, DNAJC3, CXCL8, HEYL, UHRF2, HSPA13, BSDC1, YARS1, TMEM165, NDST2, SYT15, CCSAP, FMC1, G3BP2, PLCXD3, TLR7,
COL6A3, B4GALT1, LYNX1, RMND5A, PTPA, CABLES1, MTARC1, HSD17B2, MEPCE, GLRX5, UQCC4, ATF7IP, POM121, SPRED2, SFN, MORF4L2, HDAC5, ACTR6, NYNRIN, LNPK, EIF2S2, ALPL, ZKSCAN8, MTHFD2, DNM2,
ADA2, HHLA2, ARPIN, CACNA2D4, SLC25A45, TUBG1, HDDC2, BUB1B, IRF2BPL, LY96, TERF2IP, MPV17, EBF3, CCL2, RMI2, STARD8, GFM2, MLXIPL, PABPC1, TTI2, FSCN1, XPNPEP2, CRYGB, PELI3, IFT70B,
IRAK2, ZNF552, SLF1, HDAC11, GNPAT, MYL5, BTF3L4, APOD, LPCAT1, SRD5A3, STXBP4, ARHGAP24, TMLHE, TOMM5, SWI5, MRPL23, TPSAB1, ASCC3, IMPDH1, PGD, PTPN23, CEP131, LSM12, COQ10B, LMNB1,
SH3GLB2, ZC3H8, OCIAD1, DTWD2, ECD, FKBP2, CDO1, NCALD, DHRS3, DCAF4, BET1L, KCNC4, TLCD4, ATG13, SAMD1, NIPAL3, RPN1, SNX3, IGF2, CYBC1, SATB1, RPS3A, FBXO33, TIA1, NCOA4,
PPP1R21, DCAF17, SH3BP4, FES, H3-5, INO80, NR2C2, TCTA, CLK3, BTNL9, PLEKHA3, TGFBR2, SUPT6H, NOTCH4, PLPP7, IFIT2, C3orf62, MYL6, RITA1, UBE2C, GPR4, TBC1D5, ZNF398, MIX23, DOCK4,
PLEKHA7, CYTL1, SEC62, CENPK, MTDH, RIPOR2, MAPKAPK5, CAPZB, FASTKD2, SPATA13, CCDC51, EOGT, IMMP2L, ARL14, FAM107A, CLPTM1, ADAT1, CXXC1, RIMOC1, OR1K1, EIF4G2, UTP14A, ZNF687, ADAMTS17, PPP2R5C,
PISD, ACOT4, GPX4, MAP3K2, FURIN, AGT, EPS15, DDAH1, ZNF513, PTPN6, ATP5IF1, ALDH9A1, FAM241B, MAGED1, PSMC2, DAD1, GPHN, GUCY1A2, TUBA1C, LTBP3, NAT9, ATRN, MAP3K3, PRRC1, SUCLA2,
HLTF, ATPAF1, GALNT1, RPS25, LMBR1, RNASEH2C, PM20D2, MED16, AZGP1, NRIP2, CRMP1, CLEC4A, PRR13, CHST11, CEP72, C1QTNF1, ACSM5, RBSN, GEMIN2, DUSP5, KLF9, DIABLO, TPPP3, FASTKD4, CCNJ,
UNC93B1, C14orf180, HSPA12A, CYP2U1, PPP1R35, CIB1, DOT1L, RNF13, ARRB1, RNPS1, PLCE1, OBSCN-AS1, THTPA, AVPI1, TMTC4, CPE, BLMH, PSTPIP1, LUM, ACTMAP, PSMC5, USO1, SRSF2, AKR1B1, KLF4,
GASK1B, ZNF709, INO80C, TAF12, COL6A6, EXD2, ZDHHC4, MYEF2, MMP19, ZFYVE9, RIOK2, NUFIP1, TASOR2, ANKRD27, PSMD1, CRYBA2, SNW1, TMEM59, APEX1, NEDD9, YIPF1, HAX1, ZFP64, RRN3, CYP3A5,
CHRAC1, ACACA, M6PR, SELP, CILP, HECTD3, NOM1, GRIN2B, HUWE1, SLC26A6, CAMKK2, PLCG1, PARN, ARL4A, ZC3HAV1L, MYH10, ALKBH5, NAV3, DNAJC18, ORAI3, ATMIN, CHD3, NDUFAF3, MPHOSPH6, MAPT,
SPINK1, DACH1, CDH17, PRMT5, ADGRE2, CLEC7A, HSPA1A, NSD2, RFWD3, GOLGA7, MACROH2A1, GIMAP6, PAXIP1, RNF20, ITK, SETX, ADGRL4, ACO1, DLL1, PIH1D1, SCAMP3, DEPDC4, ZNF354A, FAM220A, CYYR1,
GNG2, KCTD7, NFYC, PHKA2, PGBD1, KATNA1, USP13, FLVCR2, NFKBIL1, MICAL2, ANKS1A, KCND2, SULT1A2, ELL2, LMF1, SLC44A1, PMS2, MTRFR, CDK7, CIAO2B, PEAR1, ALG14, GPC1, CLTC, RAPH1,
XYLT1, PPCS, SKA2, SH3BGRL, SIRT3, ZNF285, WAS, UBR4, LCE5A, SLC43A1, SRPK3, PRR5L, ADAM22, RPS20, CC2D2A, ABCG2, ARHGEF6, FRS2, LCE3E, OGDH, DYNLT2B, CCNI, COL15A1, RAD51D, COMMD7,
PTPN2, MAP1B, ABHD11, RPAP3, MED26, TRIM44, GPR180, PPP6R1, ZNF621, H2AC17, PABIR1, DRAM1, VDAC2, NKAPL, FAM222B, CHST3, NOTCH2NLA, CHP1, TSPYL2, GIMAP1, NRP2, RXRA, MROH1, MYO15B, TSHZ2,
NAALAD2, HPCA, TLN2, MGST1, ST8SIA4, DCD, DPYD, S100A1, C1orf162, CYCS, EIF4A1, EIF3C, YPEL2, EPHA2, NDUFA11, GAS2L3, ZFP36L2, ANKLE2, ARMC6, GLO1, PROCA1, IRX2, MBD4, CEP192, PRKAR1A,
TCF21, ACSF3, POLR2G, CENPE, POMZP3, TEX15, ZNHIT6, NCDN, BCL6, CPSF7, TOMM7, IL2RB, SOX13, MTFR1L, UBTD1, BST1, APOC1, CLEC4M, JPT1, RYBP, VIT, PPARA, GSK3A, ANKRD2, DNM3,
NPC2, CTSA, COPS8, CSN1S1, RSU1, FANCD2, MYO6, MRPL12, TULP3, RBM6, YBX2, LRRC28, PRUNE2, ZNF600, IL33R, DTX1, NSUN3, TTC7B, MUC3A, MS4A6A, TUSC2, ZNF596, TCTN2, PIK3AP1, RBM48

Gene list: Adipose_tissue
